Organism: Gallus gallus
Source: Gene Ontology annotations
Aspect: biological process
Evidence codes: IBA biological aspect of ancestor; IEA electronic annotation; IMP mutant phenotype; ISA sequence alignment; ISM sequence model; ISS sequence or structural similarity

Genes annotated directly (8):
- DAB2 (DAB adaptor protein 2): involved in, IBA; IEA
- TGFB2 (transforming growth factor beta 2): involved in, ISS; IEA; ISA PMID:10401723
- TGFBR2 (transforming growth factor beta receptor 2): involved in, IMP PMID:8631497; ISM PMID:12589747; ISA PMID:8167376
- TGFB3 (transforming growth factor beta 3): involved in, IEA; ISS
- OLFM1 (olfactomedin 1): involved in, IMP (occurs in atrioventricular canal) PMID:23264563
- ATVR1 (serine/threonine-protein kinase receptor): involved in, IMP PMID:10885742; IMP PMID:15766759
- BMP2 (bone morphogenetic protein 2): involved in, IMP PMID:18461597; IEA
- LOXL2 (lysyl oxidase like 2): involved in, IEA; ISS

Genes annotated directly: involved in, IEA (19):
BMP7 CTNNB1 ALX1 ZNF703 RGCC TWIST1 FERMT2 KDM1A BMP4 AXIN2 CRB2 MTOR TBX20 BCL9L TCF7L2 WWTR1 NOTCH1 COL1A1 SDCBP

Further genes annotated to more specific terms (2):
- EMP2 (epithelial membrane protein 2)
- SOX9 (SRY-box 9)

GO term: positive regulation of epithelial to mesenchymal transition
Any process that increases the rate, frequency, or extent of epithelial to mesenchymal transition. Epithelial to mesenchymal transition is where an epithelial cell loses apical/basolateral polarity, severs intercellular adhesive junctions, degrades basement membrane components and becomes a migratory mesenchymal cell.
Identifier: GO:0010718
Parent terms: is a regulation of epithelial to mesenchymal transition; is a positive regulation of cell differentiation; is a positive regulation of multicellular organismal process
Regulates: positively regulates epithelial to mesenchymal transition
Child terms with annotated genes: positive regulation of cardiac epithelial to mesenchymal transition (4); positive regulation of neural crest formation (1)
